# DNA deamination (GO:0045006)

Organism: Mus musculus
Source: miEAA, GO Annotations indirect mature

microRNAs (16):
- mmu-miR-5135
- mmu-miR-292a-5p
- mmu-miR-1195
- mmu-miR-665-3p
- mmu-miR-804
- mmu-miR-298-5p
- mmu-miR-339-5p
- mmu-miR-706
- mmu-miR-139-5p
- mmu-miR-709
- mmu-miR-759
- mmu-miR-3089-5p
- mmu-miR-10a-5p
- mmu-miR-10b-5p
- mmu-miR-3082-5p
- mmu-miR-290a-5p
